GO term: cell wall polysaccharide metabolic process
Species: Arabidopsis thaliana
Database: Gene Ontology annotations
Description: The chemical reactions and pathways involving cell wall polysaccharides.
Identifier: GO:0010383
Parent terms: is a polysaccharide metabolic process; is a cell wall macromolecule metabolic process
Child terms with annotated genes: rhamnogalacturonan I metabolic process (6); mannan metabolic process (3); cell wall beta-glucan metabolic process (21); cell wall polysaccharide catabolic process (3); cell wall polysaccharide biosynthetic process (85)
Aspect: biological process
Evidence codes: IMP mutant phenotype

Genes annotated directly (1):
- AT3G50120 (transmembrane protein, putative (DUF247)): involved in, IMP PMID:37653894

Further genes annotated to more specific terms (94):
- AT4G24530 (O-fucosyltransferase family protein)
- AT2G27500 (Glycosyl hydrolase superfamily protein)
- F8H (glucuronoxylan glucuronosyltransferase, putative)
- AT1G44120 (CELLULOSE SYNTHASE INTERACTIVE 2)
- IRX14 (Nucleotide-diphospho-sugar transferases superfamily protein)
- PGSIP5 (plant glycogenin-like starch initiation protein 5)
- AT3G26370 (O-fucosyltransferase family protein)
- AT1G62330 (O-fucosyltransferase family protein)
- COBL1 (COBRA-like protein 1 precursor)
- AT1G67330 (glucuronoxylan 4-O-methyltransferase-like protein (DUF579))
- COBL5 (COBRA-like protein 5 precursor)
- UXS5 (UDP-XYL synthase 5)
- RAB6A (Ras-related small GTP-binding family protein)
- SHV2 (COBRA-like extracellular glycosyl-phosphatidyl inositol-anchored protein family)
- AT1G27930 (glucuronoxylan 4-O-methyltransferase-like protein (DUF579))
- TBL14 (TRICHOME BIREFRINGENCE-LIKE 14)
- AT5G65470 (O-fucosyltransferase family protein)
- RGXT1 (rhamnogalacturonan xylosyltransferase 1)
- AT5G15870 (glycosyl hydrolase family 81 protein)
- GXM3 (glucuronoxylan 4-O-methyltransferase-like protein (DUF579))
- AT1G77460 (CELLULOSE SYNTHASE INTERACTIVE 3)
- HDG2 (homeodomain GLABROUS 2)
- MAN2 (Glycosyl hydrolase superfamily protein)
- AT1G11990 (O-fucosyltransferase family protein)
- IRX14-L (Nucleotide-diphospho-sugar transferases superfamily protein)
- GAUT13 (galacturonosyltransferase 13)
- RWA3 (O-acetyltransferase family protein)
- EPC1 (Nucleotide-diphospho-sugar transferases superfamily protein)
- GAUT11 (galacturonosyltransferase 11)
- IRX3 (Cellulose synthase family protein)
- RWA1 (O-acetyltransferase family protein)
- AT1G29200 (O-fucosyltransferase family protein)
- ESK1 (trichome birefringence-like protein (DUF828))
- TBL16 (TRICHOME BIREFRINGENCE-LIKE 16)
- AT1G68470 (Exostosin family protein)
- AT2G32580 (transmembrane protein, putative (DUF1068))
- PGSIP1 (plant glycogenin-like starch initiation protein 1)
- AT2G41770 (transmembrane protein, putative (DUF288))
- TBL33 (TRICHOME BIREFRINGENCE-LIKE 33)
- PGSIP2 (plant glycogenin-like starch initiation protein 2)
- PGSIP3 (plant glycogenin-like starch initiation protein 3)
- FRA8 (Exostosin family protein)
- GAUT2 (galacturonosyltransferase-like protein)
- GUT1 (Exostosin family protein)
- COB (COBRA-like extracellular glycosyl-phosphatidyl inositol-anchored protein family)
- AT2G15440 (polysaccharide biosynthesis protein (DUF579))
- GAUT1 (galacturonosyltransferase 1)
- TBL35 (TRICHOME BIREFRINGENCE-LIKE 35)
- IRX6 (COBRA-like extracellular glycosyl-phosphatidyl inositol-anchored protein family)
- RWA2 (O-acetyltransferase family protein)
- AT3G03210 (Pmr5/Cas1p GDSL/SGNH-like acyl-esterase family protein)
- TBL31 (trichome birefringence-like protein (DUF828))
- IRX9-L (Nucleotide-diphospho-sugar transferases superfamily protein)
- COBL6 (COBRA-like protein 6 precursor)
- MSR2 (O-fucosyltransferase family protein)
- AT2G18840 (Integral membrane Yip1 family protein)
- GXM2 (glucuronoxylan 4-O-methyltransferase-like protein (DUF579))
- UXS3 (UDP-glucuronic acid decarboxylase 3)
- MGP4 (Nucleotide-diphospho-sugar transferase family protein)
- AT1G28240 (strawberry notch protein (DUF616))
- QUA1 (Nucleotide-diphospho-sugar transferases superfamily protein)
- PARVUS (Nucleotide-diphospho-sugar transferases superfamily protein)
- RGXT2 (rhamnogalacturonan xylosyltransferase 2)
- TSD2 (S-adenosyl-L-methionine-dependent methyltransferases superfamily protein)
- AtkdsA1 (Aldolase-type TIM barrel family protein)
- IRX15 (IRREGULAR XYLEM protein (DUF579))
- AT1G71690 (glucuronoxylan 4-O-methyltransferase-like protein (DUF579))
- RGXT3 (RhamnoGalacturonan specific Xylosyltransferase 1)
- GXMT1 (glucuronoxylan 4-O-methyltransferase-like protein (DUF579))
- AT5G15740 (O-fucosyltransferase family protein)
- CSI1 (binding protein)
- TBL3 (trichome birefringence-like protein (DUF828))
- RWP1 (HXXXD-type acyl-transferase family protein)
- COBL2 (COBRA-like protein 2 precursor)
- IRX9 (Nucleotide-diphospho-sugar transferases superfamily protein)
- AT3G57420 (transmembrane protein, putative (DUF288))
- IRX15-L (IRREGULAR XYLEM protein (DUF579))
- AT3G50990 (Peroxidase superfamily protein)
- MSR1 (O-fucosyltransferase family protein)
- SYP61 (syntaxin of plants 61)
- PGSIP4 (plant glycogenin-like starch initiation protein 4)
- AT4G24910 (glucuronoxylan 4-O-methyltransferase-like protein (DUF579))
- AT4G30260 (Integral membrane Yip1 family protein)
- GAUT12 (galacturonosyltransferase 12)
- TBL34 (TRICHOME BIREFRINGENCE-LIKE 34)
- GUT2 (Exostosin family protein)
- COBL7 (COBRA-like protein-7 precursor)
- ATKDSA2 (Aldolase superfamily protein)
- TBL32 (TRICHOME BIREFRINGENCE-LIKE 32)
- AT1G18310 (glycosyl hydrolase family 81 protein)
- RWA4 (O-acetyltransferase family protein)
- COBL8 (COBRA-like protein 8 precursor)
- GAUT14 (galacturonosyltransferase 14)
- TBL15 (TRICHOME BIREFRINGENCE-LIKE 15)
